# HIF3A (hypoxia inducible factor 3 subunit alpha)

Organism: Homo sapiens
Source: ChEA3 tissue library, adipose
Content: genes co-expressed with the factor in samples of this tissue

Co-expressed genes (300):
TRIM56, PRRC2C, TNRC6C, PHACTR4, RP11-44M6.3, RPS6KA5, ZBTB8A, SAG, ATP1B2, ZBTB8B, SFI1, YLPM1, CHST12, GRIN2B, CDKL5, SPECC1, METTL21A, NFIC, RAD54L2, ATXN7, ZNF506, CACNA1D, KIR3DX1, RPRD2, POU2F1,
SCN3B, TTC7B, GATAD2B, CEP43, ZNF273, PSG2, ZNF26, CLIP1, KCNMB1, KAT6A, ZNF891, CAMK1D, TNFRSF13C, RSKR, KCNC4, TNRC6B, BTBD7P1, KLHL33, DYNC2I1, PTCH1, SLC25A45, CREBBP, CTD-2521M24.4, RUNX1T1, SRRM2,
RP11-460E7.8, PRKAB1, ICA1L, EFNA5, TMEM266, FAM124A, HINFP, HLA-DQA1, ORC6, LRAT, GPR157, RIC3, MYH7B, KAT7, ARK2C, CATSPER2, PARD6B, TRIM73, EFCAB11, SLC52A1, ASB3, NHSL2, WIPF2, ZNF462, FBXL20,
ZC3H8, ATP6V0A2, ZBTB25, USP8, KCNJ15, ZNF791, PROSER1, OTUD7B, CTC-479C5.12, MGAT4C, SRSF4, GDPGP1, VAMP2, SCIN, KLRD1, MIR9-1HG, WDR31, ASAP1, SRRM1, ARHGEF9, MORN3, FAM110D, ABHD18, DNASE1, SLC15A1,
ACSF3, CYP3A5, GTF2IP13, NCOA6, LRRC74B, GCNT3, SLC48A1, ZNF70, TRMT9B, HNRNPA1P54, KLF7, ABCD4, NHLRC2, ZNF562, TRPV1, PPIAL4G, PXMP4, CAPS, FAM193A, KIN, TRIM38, PRKN, RP11-38O23.4, FILIP1, OLA1P3,
KIF6, HYPK, GPATCH8, PATJ, GABPB2, PER2, ATXN3, SLTM, ZBTB20, PDZD7, LRRC69, ZSWIM1, LDB3, ZNF652, KCNJ6, AC012454.4, RBM28, TRIM72, EXPH5, TMEM105, HELB, MYO15A, PRRG3, FAM241A, RREB1,
AP4S1, ZNF333, ZDHHC14, PLEKHA3, KANSL1, NOS1AP, MON1B, CA5A, PRDM2, PHF21A, ZNF483, NUP214, TJP1, CDH7, RBMS2, THRB, SPIB, AFG2A, SHC4, SH2D3A, GEMIN6, CECR2, AFMID, AP1M1, WASF2,
L3MBTL1, HTN1, EPB41L4A, ADAMTSL3, DNMT3A, NCBP3, KIAA1328, MMS22L, AUTS2, MOGAT3, SPDYE16, AAK1, SYT12, TRPM4, DRC3, KMT2E, RP11-10O17.1, RPL3L, ABCB5, SHISA9, NPFFR1, SLC35E3, KAT6B, CNNM2, SRGAP1,
NFIA, SLCO3A1, MTCL2, SPIRE2, NOL4L, ZNF554, PRDM1, XKR4, UTS2B, MIPOL1, SLC27A5, LTB4R, MPHOSPH8, TACC2, POM121C, CEBPZOS, SNX22, ACVR2B, ZNF302, EP300, PRRT2, MARVELD3, CFAP251, CYB5R5, CCR4,
MRNIP, SCAF4, RP11-15G8.1, HIVEP3, SCN4A, NUDT6, NSRP1, CFLAR, VRK3, ZNF527, ARID1A, DRC8, NPIPB4, BLOC1S6, HEPACAM, FBXO48, U2AF1L4, FGF23, RPAP2, TPH1, CTCFL, GSTO2, CCNB3P1, LCLAT1, ARHGAP28,
STK31, CLASP1, PPP1R13B, SSTR2, RASEF, STAG3L3, FOXP2, WNK1, FSIP2, FAM228B, SPEN, WTIP, ASTN2, ZC3H13, FRK, SACK1F, PIGR, GYG2P1, PCDHB9, MAVS, ABI2, RP11-229P13.2, TBC1D8B, PGBD4, ARIH1,
PCDH15, ENTPD1, SULT1B1, RP11-270M14.1, COPS7B, RP11-124L9.2, PRSS27, FOXP1, SHOX, BEND2, MS4A10, IBA57, STARD9, USP49, PCDHA10, LRRK1, CNTLN, SYCP3, TMEM41A, BAZ2A, ATF7, TMEM45A, NPIPB5, TTC22, RNF115
